Organism: Rattus norvegicus
Source: Rat Genome Database disease ontology annotations
Evidence codes: ISO sequence orthology

Genes annotated directly (1):
- Aldh18a1 (aldehyde dehydrogenase 18 family, member A1): ISO from OMIM; ISO from ClinVar PMID:16199547; ISO PMID:25077174

Disease: autosomal recessive cutis laxa type IIIA
A autosomal recessive cutis laxa type III that has material basis in homozygous mutation in the ALDH18A1 gene on chromosome 10q24.
Identifier: DOID:0070132
Synonyms: ALDH18A1-RELATED DE BARSY SYNDROME; ARCL3A; CUTIS LAXA-CORNEAL CLOUDING-OLIGOPHRENIA SYNDROME; DE BARSY SYNDROME A
Parent terms: is a autosomal recessive cutis laxa type III
